# NF1

Organism: Homo sapiens
Source: miEAA, miRTarBase mature

microRNAs (14):
hsa-miR-193a-3p, hsa-miR-27a-3p, hsa-miR-107, hsa-miR-19b-3p, hsa-miR-27b-3p, hsa-miR-10b-5p, hsa-miR-374a-5p, hsa-miR-193b-3p, hsa-miR-370-3p, hsa-let-7e-5p, hsa-miR-9-5p, hsa-miR-20a-3p, hsa-miR-19a-3p, hsa-miR-514a-5p
